# ferrous iron transmembrane transporter activity

Organism: Dictyostelium discoideum
Source: Gene Ontology annotations
Aspect: molecular function
Evidence codes: IBA biological aspect of ancestor; IDA direct assay

Enables the transfer of ferrous iron (Fe(II) or Fe2+) ions from one side of a membrane to the other.

Genes annotated directly (3):
- DDB_G0275815 (natural resistance-associated macrophage protein): enables, IDA PMID:26208637
- mcfF (mitochondrial substrate carrier family protein): enables, IBA
- nramp1 (natural resistance-associated macrophage protein): enables, IDA PMID:26208637

Identifier: GO:0015093
Parent terms: is a iron ion transmembrane transporter activity
